Set: Peripheral axonal neuropathy
Species: Homo sapiens
Database: Enrichr library DisGeNET
Set type: genes associated with a disease
Resource: https://www.disgenet.org

Genes (44):
- AARS1 (alanyl-tRNA synthetase 1)
- ABCA1 (ATP binding cassette subfamily A member 1)
- ALS2 (alsin Rho guanine nucleotide exchange factor ALS2)
- AMPD2 (adenosine monophosphate deaminase 2)
- ASCC1 (activating signal cointegrator 1 complex subunit 1)
- ATAD3A (ATPase family AAA domain containing 3A)
- ATL1 (atlastin GTPase 1)
- CCT5 (chaperonin containing TCP1 subunit 5)
- COASY (Coenzyme A synthase)
- DARS2 (aspartyl-tRNA synthetase 2, mitochondrial)
- DCAF8 (DDB1 and CUL4 associated factor 8)
- DGUOK (deoxyguanosine kinase)
- GBE1 (1,4-alpha-glucan branching enzyme 1)
- GDAP1 (ganglioside induced differentiation associated protein 1)
- HSPB1 (heat shock protein family B (small) member 1)
- HSPB8 (heat shock protein family B (small) member 8)
- IBA57 (iron-sulfur cluster assembly factor IBA57)
- KIF1A (kinesin family member 1A)
- KIF1B (kinesin family member 1B)
- KRAS (KRas proto-oncogene, GTPase)
- LMNA (lamin A/C)
- MAD2L1BP (MAD2L1 binding protein)
- MARS1 (methionyl-tRNA synthetase 1)
- MFN2 (mitofusin 2)
- NAGA (alpha-N-acetylgalactosaminidase)
- OPA1 (OPA1 mitochondrial dynamin like GTPase)
- PLP1 (proteolipid protein 1)
- PNPLA6 (patatin like domain 6, lysophospholipase)
- POLG (DNA polymerase gamma, catalytic subunit)
- RETREG1 (reticulophagy regulator 1)
- RRM2B (ribonucleotide reductase regulatory TP53 inducible subunit M2B)
- SERPING1 (serpin family G member 1)
- SH3TC2 (SH3 domain and tetratricopeptide repeats 2)
- SLC12A6 (solute carrier family 12 member 6)
- SLC25A19 (solute carrier family 25 member 19)
- SPG11 (SPG11 vesicle trafficking associated, spatacsin)
- TBCE (tubulin folding cofactor E)
- TDP1 (tyrosyl-DNA phosphodiesterase 1)
- TRIM2 (tripartite motif containing 2)
- TRIP4 (thyroid hormone receptor interactor 4)
- TRPV4 (transient receptor potential cation channel subfamily V member 4)
- TTR (transthyretin)
- TYMP (thymidine phosphorylase)
- WFS1 (wolframin ER transmembrane glycoprotein)
